Organism: Homo sapiens
Source: Enrichr library Cancer Cell Line Encyclopedia
Set type: genes highly expressed in a cancer cell line relative to other lines
Resource: https://portals.broadinstitute.org/ccle/home

Genes (122):
- A1BG-AS1 (A1BG antisense RNA 1)
- ABCC9 (ATP binding cassette subfamily C member 9)
- ADCY8 (adenylate cyclase 8)
- ADTRP (androgen dependent TFPI regulating protein)
- AJAP1 (adherens junctions associated protein 1)
- ANGPTL2 (angiopoietin like 2)
- BAALC (BAALC binder of MAP3K1 and KLF4)
- BRSK1 (BR serine/threonine kinase 1)
- C1orf94 (chromosome 1 open reading frame 94)
- CA5B (carbonic anhydrase 5B)
- CBLN2 (cerebellin 2 precursor)
- CD68 (CD68 molecule)
- CENPB (centromere protein B)
- COLEC12 (collectin subfamily member 12)
- CORO2B (coronin 2B)
- CPXCR1 (CPX chromosome region candidate 1)
- CPZ (carboxypeptidase Z)
- CSF1 (colony stimulating factor 1)
- CTTNBP2 (cortactin binding protein 2)
- DMRTA2 (DMRT like family A2)
- DNAH11 (dynein axonemal heavy chain 11)
- DOK5 (docking protein 5)
- DSEL (dermatan sulfate epimerase like)
- ELK3 (ETS transcription factor ELK3)
- EPG5 (ectopic P-granules 5 autophagy tethering factor)
- FABP3 (fatty acid binding protein 3)
- FAM161B (FAM161 centrosomal protein B)
- FDCSP (follicular dendritic cell secreted protein)
- FKBP1A (FKBP prolyl isomerase 1A)
- FLT3LG (fms related receptor tyrosine kinase 3 ligand)
- FOXC2 (forkhead box C2)
- FOXF2 (forkhead box F2)
- FZD8 (frizzled class receptor 8)
- GABRB1 (gamma-aminobutyric acid type A receptor subunit beta1)
- GDF5 (growth differentiation factor 5)
- GRIN2A (glutamate ionotropic receptor NMDA type subunit 2A)
- HAS2 (hyaluronan synthase 2)
- HCN2 (hyperpolarization activated cyclic nucleotide gated potassium and sodium channel 2)
- HSPB6 (heat shock protein family B (small) member 6)
- ITGA10 (integrin subunit alpha 10)
- KCNF1 (potassium voltage-gated channel modifier subfamily F member 1)
- KRTAP1-5 (keratin associated protein 1-5)
- LILRA3 (leukocyte immunoglobulin like receptor A3)
- LIMK1 (LIM domain kinase 1)
- LINC-PINT (long independently transcribed non-coding RNA, p53 induced transcript)
- LINC00102 (long independently transcribed non-coding RNA 102)
- LMNB2 (lamin B2)
- LOC100126784
- LOC100131434
- LOC100505484
- LOC100506714
- LOC145694
- LOC643733
- LRRC15 (leucine rich repeat containing 15)
- LRRN4CL (LRRN4 C-terminal like)
- LRRTM4 (leucine rich repeat transmembrane neuronal 4)
- LUZP2 (leucine zipper protein 2)
- MAMSTR (MEF2 activating motif and SAP domain containing transcriptional regulator)
- MBNL1-AS1 (MBNL1 antisense RNA 1)
- MDGA2 (MAM domain containing glycosylphosphatidylinositol anchor 2)
- MEOX2 (mesenchyme homeobox 2)
- MMP3 (matrix metallopeptidase 3)
- MTCL2 (microtubule crosslinking factor 2)
- MYO9B (myosin IXB)
- NCAM2 (neural cell adhesion molecule 2)
- NDP (norrin cystine knot growth factor NDP)
- NFASC (neurofascin)
- NGEF (neuronal guanine nucleotide exchange factor)
- NIM1K (NIM1 serine/threonine protein kinase)
- NKX2-2 (NK2 homeobox 2)
- NPTX1 (neuronal pentraxin 1)
- NRG2 (neuregulin 2)
- NTNG1 (netrin G1)
- NUMB (NUMB endocytic adaptor protein)
- OPTC (opticin)
- OR2M4 (olfactory receptor family 2 subfamily M member 4)
- OSR1 (odd-skipped related transcription factor 1)
- PCDHB15 (protocadherin beta 15)
- PCDHGB7 (protocadherin gamma subfamily B, 7)
- PCDHGC3 (protocadherin gamma subfamily C, 3)
- PDE6C (phosphodiesterase 6C)
- PDGFRA (platelet derived growth factor receptor alpha)
- PDILT (protein disulfide isomerase like, testis expressed)
- PIK3R2 (phosphoinositide-3-kinase regulatory subunit 2)
- PLAC9 (placenta associated 9)
- PLPPR2 (phospholipid phosphatase related 2)
- PRKACA (protein kinase cAMP-activated catalytic subunit alpha)
- PRRX1 (paired related homeobox 1)
- RAI2 (retinoic acid induced 2)
- RASD2 (RASD family member 2)
- RBPJ (recombination signal binding protein for immunoglobulin kappa J region)
- RGS3 (regulator of G protein signaling 3)
- RIN1 (Ras and Rab interactor 1)
- RNF112 (ring finger protein 112)
- RORB (RAR related orphan receptor B)
- ROS1 (ROS proto-oncogene 1, receptor tyrosine kinase)
- SBSN (suprabasin)
- SEMA6D (semaphorin 6D)
- SETD1A (SET domain containing 1A, histone lysine methyltransferase)
- SHISAL1 (shisa like 1)
- SLC26A4 (solute carrier family 26 member 4)
- SLC35E4 (solute carrier family 35 member E4)
- SLC37A2 (solute carrier family 37 member 2)
- SMIM11 (small integral membrane protein 11)
- SMTN (smoothelin)
- SNED1 (sushi, nidogen and EGF like domains 1)
- SNPH (syntaphilin)
- SOD3 (superoxide dismutase 3)
- SPACA7 (sperm acrosome associated 7)
- SPTLC3 (serine palmitoyltransferase long chain base subunit 3)
- SYNJ2 (synaptojanin 2)
- TAFA2 (TAFA chemokine like family member 2)
- TCF7 (transcription factor 7)
- TMEM132B (transmembrane protein 132B)
- TMEM255B (transmembrane protein 255B)
- TMPRSS15 (transmembrane serine protease 15)
- TSLP (thymic stromal lymphopoietin)
- TWIST2 (twist family bHLH transcription factor 2)
- VEGFB (vascular endothelial growth factor B)
- XK (X-linked Kx blood group antigen, Kell and VPS13A binding protein)
- ZHX3 (zinc fingers and homeoboxes 3)
- ZNF385D (zinc finger protein 385D)

Set: U118MG CENTRAL NERVOUS SYSTEM
